Transcription factor: ZNF576 (zinc finger protein 576)
Species: Homo sapiens
Database: ChEA3 tissue library, breast
Content: genes co-expressed with the factor in samples of this tissue

Co-expressed genes (300):
UQCC3, FMC1, CIMIP2A, C15orf61, SNRPD1, BOLA3, COA8, TMEM223, NDUFA3, PTCD1, MRPS11, PCLAF, NTMT1, MRPS17, ISY1, MRPS12, HYPK, THG1L, B3GNT4, RP11-542C16.2, MAPDA, P2RX5-TAX1BP3, LSMEM2, AP1M1, IAH1,
PSMD9, TRAPPC5, ABHD1, MRPS33, BRICD5, TIMM13, RPS27L, RAD9A, SNX22, RABEPK, NUDT22, FDX2, GTF2H5, MMACHC, SNF8, RP11-315D16.2, RNASEK-C17orf49, GTF2IRD1P1, USP26, SNRPF, LYRM2, RP11-345J4.5, MXD3, EID2B, ZNF566,
PET100, LLPH, TIMM8B, TIPIN, SHOX, NACA4P, DRC12, LENG1, CTSLP2, ANAPC11, LRTOMT, COX19, MRPL52, MRTO4, EMG1, CRPPA, PDILT, PHKG1, FAAP24, CTD-2192J16.22, NUDT17, DNAAF10, POLR2L, EIF5AL1, LDHAL6A,
MED18, STAR, UQCC5, SNRNP35, RP11-434D12.1, NUDCD2, SPATA33, GADD45GIP1, MMAB, POLR1G, ECE2, TMEM53, B3GAT2, PRR3, POLR2F, NKAP, HMGN1P38, ATP5MG, FKBP9P1, FSAF1, PHLDA2, FAM161A, MRPL48, C1orf35, RPL27A,
C12orf43, AP5S1, CHCHD5, BIRC5, GRK4, MRPL57, RP11-529J17.3, NME6, ARHGEF39, CLUL1, TSLIG1, UBE2S, COX5B, C1QTNF2, RPS19, SWSAP1, Z97634.3, TMA7, GATC, UBE2J2, PSPN, ATP5MJ, GEMIN2, EMC8, RP11-24B13.2,
EFCAB11, RSPH9, TIMM10, RPAIN, SNUPN, PPIL3, ZNRD2, RP11-346I3.2, SNRPG, GPATCH1, TMEM258, ZNF688, DDTL, NUP93, HDDC3, TXNL4A, ELOB, RPL23AP57, ZNHIT1, HMGN5, P2RY11, SERF1A, ALG14, NDUFA2, SLITRK2,
GS1-393G12.13, SMIM12, C5orf63, SLC4A1, TMEM11, NOX1, ANP32B, LYRM4, NENF, YPEL1, SDHAF4, GCC1, TBCA, CEP19, ELP6, FCF1, TRNAU1AP, TVP23A, RBM22P2, OSBPL6, CACNG2, RNASEH2C, TSEN34, NPAS3, GPATCH4,
THAP3, RPUSD2, ELAVL1, TERF2, ARID3A, WDR83, FBXO43, EME1, DKC1, ABT1, POLR2E, ZNF490, SPOUT1, NUDT6, IBA57, CETN3, ZNF835, UQCRQ, PHAX, SNRPD3, SLC25A33, NPB, ZNF428, RPP30, GEMIN6,
POP5, IL18BP, NTPCR, AICDA, HSP90AB7P, SFXN4, GRPEL1, COQ6, RFC2, LLNLF-187D8.1, GTPBP8, MPLKIP, SERTAD1, SRA1, TBC1D7, RPL23AP38, ZNF419, GRIN3B, RNASEH1, AC025335.1, RPLP1, CTC-479C5.12, DNAJC17, CMC1, TOMM7,
ZNF284, FGF8, RBM8A, RPP14, ENY2, SPRYD7, TRMT112, RCCD1, ALKBH4, GDPGP1, PRICKLE4, TEN1-CDK3, BEST1, PSMG4, ZNF90, COX7B, PCBD2, RPS28, LRRC75A, MESD, POLR3K, C1orf56, NMT2, CTU1, PKNOX1,
TRIM59, ZC3H8, PPP1R14D, MAFF, GGCX, BNIP3P28, RP11-435I10.4, RP11-69H7.2, PPCDC, ZNF99, AC007192.4, NDUFA7, ANKRD45, RP11-22N12.2, SURF6, RP11-356M20.2, FAM90A26, KCNJ14, EXOSC2, RP11-154D6.2, FDX1, RPUSD4, RP5-994D16.11, PTRHD1, FRMPD1,
CA14, CTD-2369P2.10, SLC2A4, SLC60A2P1, MRPS18C, SMAGP, PCDHB1, GAPDHP26, EEF1AKMT1, TMEM134, CFAP68, SLIRP, GRWD1, ING2, C1orf50, FEM1A, HRH4, CCNB3P1, NSUN5P2, OGFOD1, EBPL, NTNG1, UBOX5, AK1, FOXP1
